GO term: budding cell apical bud growth
Species: Candida albicans SC5314
Database: Gene Ontology annotations
Description: Growth at the tip of a bud, in a cell that reproduces by budding.
Identifier: GO:0007118
Parent terms: is a budding cell bud growth
Aspect: biological process
Evidence codes: IBA biological aspect of ancestor

Genes annotated directly (2):
- ROT1 (Rot1p): involved in, IBA
- CAALFM_C402240CA (uncharacterized protein): involved in, IBA
